CENPB (centromere protein B)
Homo sapiens, ChEA3 tissue library, fibroblast

Content: genes co-expressed with the factor in samples of this tissue

Co-expressed genes (300):
GNA11, RPS6KA4, PPP1R9B, FZR1, NIBAN2, TAOK2, NELFB, GIPC1, SENP3, SYDE1, SLC2A4RG, AKT1, DVL1, EHBP1L1, RIC8A, CAVIN1, DAPK3, TMEM250, HDLBP, ERF, GRK2, U2AF2, GNB2, UPF1, PKN1,
LEMD2, KIF1C, YKT6, ZNF787, TBC1D9B, CSNK1G2, AP2A1, RAB35, MAP7D1, USF2, IRAK1, CEP170B, KIFC3, MBD3, SCAF1, HOMER3, ARFGAP1, MYO9B, RABL6, ATAD3A, CAPN15, UBXN6, PIEZO1, ZNF598, MAPKAPK2,
ATXN7L3, PPP6R1, MPRIP, RAB11FIP3, ANXA6, SART1, STK11, PPP1R12C, LMNB2, ZNF205, FLNA, APH1A, TBC1D10B, ARHGDIA, PTPA, SCRIB, GNAI2, UBTF, CMTR1, SLC4A2, SLC39A7, DNAJC5, DNAJB2, LRRC59, OGFR,
FLII, CTBP1, MAP2K2, BLTP2, FKBP8, KLF16, EXOC7, SLC66A2, LRFN4, INTS1, TSC22D4, ZC3H7B, MYO1C, SCYL1, ANAPC2, BAG6, CIC, STX5, HGS, DGKZ, CTSZ, KIF7, MGAT4B, LSM14B, USP5,
FSCN1, TLE5, SBNO2, POFUT1, SLC16A3, MLLT1, SUN2, MINK1, TRAF7, LMF2, LZTS2, RING1, TEKTIP1, PFKL, ARHGEF1, CDC42BPB, CACTIN, RRBP1, ZNF316, TLN1, AP1S1, TMEM259, CLIP2, ZBTB7B, RAB5C,
EMILIN1, PRKACA, REXO1, CHD3, SH3BP5L, FKBP10, ZNF653, MAZ, TYK2, SLC38A10, DLST, RNF40, RPTOR, CLUH, CTDSP1, AP2A2, DRAP1, RANGAP1, EIF4G1, STRN4, PHRF1, ZNF865, MTA2, LONP1, LRRC45,
PPP1R18, SMG5, TNRC18, BCAR1, GNL1, PLEKHM2, PLCB3, ICMT, NUMA1, ACTN4, PLEC, FXR2, ERGIC1, KCTD17, BTBD2, RAB11FIP5, EEF2, XPO6, GNB1, FURIN, ABHD17A, ZBTB47, MMP14, PES1, SCARF2,
CD151, MEX3D, UBE2Z, DNM2, GPSM1, INPPL1, PRKCSH, SRC, LLGL1, ZNF512B, RASA3, ADD1, WDR81, MAFK, PNPLA6, EVI5L, PTMS, HNRNPUL2-BSCL2, HDGF, PEX5, UBE3C, ZNF282, EVA1B, FBRS, ARHGAP23,
P4HB, MEPCE, SEC61A1, MRC2, WDTC1, TRIO, JADE2, AXIN1, PHC2, KIRREL1, CTB-50L17.10, LAMP1, SND1, RGP1, AMFR, CLPTM1L, PPP6R2, INO80E, PIP4K2B, FLNC, ARHGEF18, EIF4H, CDC37, CCAR2, SMTN,
CHPF2, TFE3, ORMDL3, NPLOC4, LZTR1, TXNDC5, LIMK1, INF2, EML3, PKD1, MOGS, CUL9, CNOT12, BTBD6, SBF1, PSMD3, ZDHHC5, KANK2, ATP8B2, SYMPK, LASP1, NACC1, TELO2, NUCB1, TRAPPC10,
IRF2BP1, SNRNP70, ZNF358, RTEL1-TNFRSF6B, YAP1, TMEM240, VASN, CANT1, ZBTB22, WDR82, ISY1-RAB43, ABR, METRNL, ST3GAL4, AGPAT3, CEP131, ESRRA, WIZ, DDX23, JOSD1, SDF4, RAB1B, CIZ1, B4GALT2, MYH9,
COL6A2, PCNX3, CLCN7, CALM3, SH3GLB2, HNRNPUL1, SUPT6H, CUEDC1, ELK1, GATAD2A, MCM3AP, SUPT5H, OSBPL5, CARM1, CERK, ADAM15, H2AX, MICALL1, DDB1, MFN2, GLYR1, ILRUN, ARHGEF40, SH3GL1, ZNF646
